Organism: Homo sapiens
Source: Gene Ontology annotations
Aspect: biological process
Evidence codes: ISS sequence or structural similarity

Genes annotated directly (2):
- NLGN1 (neuroligin 1): involved in, ISS
- SLC4A8 (solute carrier family 4 member 8): acts upstream of or within, ISS (occurs in hippocampal neuron; occurs in hippocampal formation; causally upstream of modulation of chemical synaptic transmission)

Further genes annotated to more specific terms (3):
- PPP3CA (protein phosphatase 3 catalytic subunit alpha)
- CACNA1B (calcium voltage-gated channel subunit alpha1 B)
- SYT1 (synaptotagmin 1)

GO term: positive regulation of synaptic vesicle exocytosis
Any process that activates or increases the frequency, rate or extent of synaptic vesicle exocytosis.
Identifier: GO:2000302
Parent terms: is a positive regulation of neurotransmitter secretion; is a positive regulation of regulated secretory pathway; is a regulation of synaptic vesicle exocytosis
Regulates: positively regulates synaptic vesicle exocytosis
Child terms with annotated genes: positive regulation of calcium ion-dependent exocytosis of neurotransmitter (3)
